Organism: Homo sapiens
Source: Probes & Drugs

Targets (4):
- CYP1A2 (cytochrome P450 family 1 subfamily A member 2): biochemical pActivity 5.26
- CYP2C19 (cytochrome P450 family 2 subfamily C member 19): biochemical pActivity 5.08
- CYP2C9 (cytochrome P450 family 2 subfamily C member 9): biochemical pActivity 5.11
- PTGER1 (prostaglandin E receptor 1): biochemical pActivity 9.22; cellular pActivity 7.85

Compound: CHEMBL3127163
